Organism: Arabidopsis thaliana
Source: Gene Ontology annotations
Aspect: molecular function
Evidence codes: IBA biological aspect of ancestor

Genes annotated directly (1):
- AT5G50110 (S-adenosyl-L-methionine-dependent methyltransferases superfamily protein): enables, IBA

GO term: rRNA (guanine-N7-)-methyltransferase activity
Catalysis of the reaction: S-adenosyl-L-methionine + rRNA = S-adenosyl-L-homocysteine + rRNA containing N7-methylguanine.
Identifier: GO:0070043
Parent terms: is a N-methyltransferase activity; is a rRNA (guanine) methyltransferase activity
